Gene set: R9B(WBbt:0008405)
Species: Caenorhabditis elegans
Database: WormEnrichr library Anatomic Associations WormBase 2018
Set type: genes associated with an anatomical structure

Genes (29):
arl-13, arl-6, atp-2, bbs-1, bbs-2, bbs-5, bbs-8, che-13, che-2, cwp-5, eat-20, ida-1, ins-2, klp-6, ldb-1, lov-1, mab-20, mab-3, mec-6, nphp-1, nphp-4, osm-12, osm-5, osm-9, pkd-2,
sop-3, stam-1, ten-1, unc-130
